GO term: TRAMP complex
Species: Aspergillus nidulans FGSC A4
Database: Gene Ontology annotations
Description: A multiprotein complex having distributive polyadenylation activity of a variety of RNA substrates including hypomodified and incorrectly folded tRNAs, pre-snRNAs, pre-snoRNAs, incorrectly spliced or processed pre-mRNAs, cryptic unstable transcripts (CUTs), pre-rRNAs and rRNA fragments released as part of rRNA processing. In S. cerevisiae, the complex consists of either Pap2 (also known as Trf4) or Trf5, Air1 or Air2, and Mtr4, and is involved in RNA 3'-end processing and in RNA surveillance and quality control.
Identifier: GO:0031499
Parent terms: is a nuclear protein-containing complex
Aspect: cellular component
Evidence codes: IBA biological aspect of ancestor

Genes annotated directly: part of, IBA (4):
ANIA_01944, ANIA_03442, ANIA_04412, ANIA_05694
